# phosphoglycerate mutase activity

Organism: Xenopus tropicalis
Source: Gene Ontology annotations
Aspect: molecular function
Evidence codes: IBA biological aspect of ancestor; IEA electronic annotation

Catalysis of the reaction: (2R)-2-phosphoglycerate = (2R)-3-phosphoglycerate.

Genes annotated directly (3):
- bpgm (bisphosphoglycerate mutase): enables, IEA
- pgam2 (phosphoglycerate mutase 2): enables, IEA; IBA
- pgam1 (phosphoglycerate mutase 1): enables, IEA; IBA

Identifier: GO:0004619
Synonyms: PGM
Parent terms: is a intramolecular phosphotransferase activity
